Gene set: glial cell migration (GO:0008347)
Species: Drosophila melanogaster
Database: FlyEnrichr library GO Biological Process GeneRIF Predicted zscore
Set type: genes predicted for the term from their co-expression with genes already linked to it

Genes (90):
18w, AGO1, beta-Spec, bowl, btl, CadN, CenG1A, ci, Cip4, Cirl, crb, Dad, dally, DCP2, Dg, dlg1, dlp, drl, Dys, EcR, ed, elav, elB, emc, Eph,
ewg, Fas3, fj, fng, fra, fz2, Gli, grh, gukh, hbs, hh, hid, hth, Inx2, jing, kel, klar, kon, kug, Lrt, mid, mirr, N, nkd, noc,
Nrg, Nrx-IV, ogre, pain, Pcf11, pk, PlexA, PlexB, pon, Psi, Ptp10D, pyd, pyr, rhea, rols, rst, S, sano, sd, sdk, shg, sick, sli, so, spen,
stan, Sxl, tara, TBPH, tkv, Tnks, Toll-7, Tollo, trn, vari, vn, wnd, Wnt4, Wnt5, zfh2
